autosomal recessive chronic granulomatous disease 4
Rattus norvegicus, Rat Genome Database disease ontology annotations

A chronic granulomatous disease characterized by autosomal recessive inheritance that has material basis in mutation in the CYBA gene on chromosome 16q24.2.

Identifier: DOID:0070193
Synonyms: autosomal recessive chronic granulomatous disease cytochrome b-negative; autosomal recessive cytochrome b-negative CGD; CGD4; CGD due to deficiency of the alpha subunit of cytochrome b; chronic granulomatous disease due to deficiency of CYBA; chronic granulomatous disease due to deficiency of the alpha subunit of cytochrome B
Parent terms: is a autosomal recessive disease; is a chronic granulomatous disease
Evidence codes: ISO sequence orthology

Genes annotated directly (1):
- Cyba (cytochrome b-245 alpha chain): ISO from CTD; ISO from OMIM; ISO from ClinVar PMID:10759707
